Organism: Mus musculus
Source: Alliance of Genome Resources curated wild-type expression
Aspect: anatomical structure

Genes expressed here (126):
- Plcg2 (phospholipase C, gamma 2): (TS21, knock-in reporter) PMID:19056831
- Sdc1 (syndecan 1): (TS22, immunohistochemistry) PMID:7867507
- Hspg2 (perlecan (heparan sulfate proteoglycan 2)): (TS26, immunohistochemistry) PMID:9337134; (TS28, immunohistochemistry) PMID:9337134
- Ccm2l (cerebral cavernous malformation 2-like): (TS19, RNA in situ) PMID:22898778
- Pdzrn3 (PDZ domain containing RING finger 3): (TS28, immunohistochemistry) PMID:28143902
- Homer3 (homer scaffolding protein 3): (TS28, RNA in situ) PMID:32070057; (TS27, immunohistochemistry) PMID:32070057; 5 more
- Stab1 (stabilin 1): (TS28, RNA in situ) PMID:15907457; (TS20, RNA in situ) PMID:15907457
- Slc2a3 (solute carrier family 2 (facilitated glucose transporter), member 3): (TS25, immunohistochemistry) PMID:10199793
- Smarca4 (SWI/SNF related, matrix associated, actin dependent regulator of chromatin, subfamily a, member 4): (TS20, immunohistochemistry) PMID:28729363
- Tbx1 (T-box 1): (TS17, knock-in reporter) PMID:11971873
- Cd2ap (CD2-associated protein): (TS28, immunohistochemistry) PMID:18177421
- Nid1 (nidogen 1): (TS28, RNA in situ) PMID:8286607; (TS22, immunohistochemistry) PMID:7925005; 1 more
- Itga2 (integrin alpha 2): (TS28, immunohistochemistry) PMID:7521231; (TS24, RNA in situ) PMID:7521231; 1 more
- Flt1 (FMS-like tyrosine kinase 1): (TS17, RNA in situ) PMID:27731369; (TS28, RNA in situ) PMID:8573716; 1 more
- Dmd (dystrophin, muscular dystrophy): (TS22, knock-in reporter) PMID:9626497
- Vcam1 (vascular cell adhesion molecule 1): (TS28, immunohistochemistry) PMID:7526952
- Ahctf1 (AT hook containing transcription factor 1): (TS19, immunohistochemistry) PMID:11952839
- Slc2a1 (solute carrier family 2 (facilitated glucose transporter), member 1): (TS25, immunohistochemistry) PMID:10199793
- Ceacam1 (CEA cell adhesion molecule 1): (TS28, immunohistochemistry) PMID:8896983; (TS28, RNA in situ) PMID:8896983
- Fkbpl (FK506 binding protein-like): (TS19, immunohistochemistry) PMID:25767277
- Qsox1 (quiescin Q6 sulfhydryl oxidase 1): (TS27, immunohistochemistry) PMID:18034316; (TS24, immunohistochemistry) PMID:18034316; 1 more
- Lin28a (lin-28 homolog A): (TS28, immunohistochemistry) PMID:28683410
- Erap1 (endoplasmic reticulum aminopeptidase 1): (TS28, knock-in reporter)
- Pdlim7 (PDZ and LIM domain 7): (TS26, immunohistochemistry) PMID:20706776
- Aff1 (AF4/FMR2 family, member 1): (TS17, RNA in situ) PMID:9365243
- Itgb4 (integrin beta 4): (TS24, immunohistochemistry) PMID:8834471; (TS24, RNA in situ) PMID:8834471
- Adgrg1 (adhesion G protein-coupled receptor G1): (TS18, RNA in situ) PMID:25840412
- Plvap (plasmalemma vesicle associated protein): (TS22, immunohistochemistry) PMID:22025255; (TS19, immunohistochemistry) PMID:22025255; 1 more
- Kcne3 (potassium voltage-gated channel, Isk-related subfamily, gene 3): (TS21, RNA in situ) PMID:31754927
- Nrp1 (neuropilin 1): (TS22, immunohistochemistry) PMID:22025255; (TS25, immunohistochemistry) PMID:22051878; 3 more
- Itga6 (integrin alpha 6): (TS22, immunohistochemistry) PMID:21799154; (TS22, immunohistochemistry) PMID:8834471; 7 more
- Itga4 (integrin alpha 4): (TS24, immunohistochemistry) PMID:7526952; (TS23, immunohistochemistry) PMID:7526952
- Unc5b (unc-5 netrin receptor B): (TS20, RNA in situ) PMID:12351186
- Ca2 (carbonic anhydrase 2): (TS26, immunohistochemistry) PMID:9084825
- Ccn2 (cellular communication network factor 2): (TS22, RNA in situ) PMID:12712324; (TS28, RNA in situ) PMID:12712324; 1 more
- Pecam1 (platelet/endothelial cell adhesion molecule 1): (TS21, immunohistochemistry) PMID:12736726; (TS21, immunohistochemistry) PMID:19429912; 77 more
- Fosb (Fos B proto-oncogene, AP-1 transcription factor subunit): (TS25, immunohistochemistry) PMID:8668344
- Mmrn2 (multimerin 2): (TS21, RNA in situ) PMID:14996434; (TS17, RNA in situ) PMID:14996434; 5 more
- Hoxa5 (homeobox A5): (TS26, immunohistochemistry) PMID:28827394
- Reep3 (receptor accessory protein 3): (TS22, RNA in situ) PMID:21345367
- Eng (endoglin): (TS23, immunohistochemistry) PMID:33373688; (TS19, immunohistochemistry) PMID:22271899; 2 more
- Bsg (basigin): (TS28, RNA in situ) PMID:9572580; (TS28, immunohistochemistry) PMID:9572580
- Gtf2ird1 (general transcription factor II I repeat domain-containing 1): (TS28, knock-in reporter) PMID:17239664
- Procr (protein C receptor, endothelial): (TS26, immunohistochemistry) PMID:12195698
- Tek (TEK receptor tyrosine kinase): (TS27, RNA in situ) PMID:10446940; (TS20, RNA in situ) PMID:1630810; 2 more
- Anxa5 (annexin A5): (TS21, immunohistochemistry) PMID:8719346
- Mxd4 (Max dimerization protein 4): (TS28, RNA in situ) PMID:9519870
- Wfdc1 (WAP four-disulfide core domain 1): (TS20, RNA in situ) PMID:39947419
- Crebbp (CREB binding protein): (TS20, immunohistochemistry) PMID:10610021
- Tie1 (tyrosine kinase with immunoglobulin-like and EGF-like domains 1): (TS20, RNA in situ) PMID:1384789; (TS17, immunohistochemistry) PMID:24764452
- Tec (tec protein tyrosine kinase): (TS22, RNA in situ) PMID:9419413; (TS26, RNA in situ) PMID:9419413; 3 more
- Erg (ETS transcription factor): (TS20, immunohistochemistry) PMID:20030844; (TS28, immunohistochemistry) PMID:21060730
- Mir126a (microRNA 126a): (TS17, RNA in situ) PMID:18694565
- Ntn4 (netrin 4): (TS22, immunohistochemistry) PMID:21799154
- Ednrb (endothelin receptor type B): (TS19, RNA in situ) PMID:25050930
- Mdk (midkine): (TS22, immunohistochemistry) PMID:7867507
- Edn1 (endothelin 1): (TS21, RNA in situ) PMID:18635823; (TS26, RNA in situ) PMID:18635823; 1 more
- Icam1 (intercellular adhesion molecule 1): (TS27, immunohistochemistry) PMID:8937744
- Cd34 (CD34 antigen): (TS27, immunohistochemistry) PMID:17121831; (TS26, immunohistochemistry) PMID:29118970; 1 more
- Robo4 (roundabout guidance receptor 4): (TS28, knock-in reporter) PMID:18519813; (TS28, immunohistochemistry) PMID:30455415
- Crip2 (cysteine rich protein 2): (TS28, immunohistochemistry) PMID:21601656
- Dab2 (disabled 2, mitogen-responsive phosphoprotein): (TS24, immunohistochemistry) PMID:18680569; (TS20, immunohistochemistry) PMID:18680569; 1 more
- Pdgfb (platelet derived growth factor subunit B): (TS23, immunohistochemistry) PMID:7649812
- Fzd6 (frizzled class receptor 6): (TS28, knock-in reporter)
- Homer2 (homer scaffolding protein 2): (TS22, immunohistochemistry) PMID:32070057; (TS20, immunohistochemistry) PMID:32070057; 5 more
- Mmab (methylmalonic aciduria (cobalamin deficiency) cblB type homolog (human)): (TS19, RNA in situ) PMID:23022071
- Homer1 (homer scaffolding protein 1): (TS27, immunohistochemistry) PMID:32070057; (TS28, immunohistochemistry) PMID:32070057; 5 more
- Or52e19b (olfactory receptor family 52 subfamily E member 19B): (TS20, immunohistochemistry) PMID:26116001
- Itgb5 (integrin beta 5): (TS24, RNA in situ) PMID:8821033
- Ptn (pleiotrophin): (TS22, immunohistochemistry) PMID:7867507
- Lipg (lipase G, endothelial type): (TS17, RNA in situ) PMID:15576837
- Thbs2 (thrombospondin 2): (TS27, RNA in situ) PMID:8400410
- Rasip1 (Ras interacting protein 1): (TS23, RNA in situ) PMID:19272373; (TS19, RNA in situ) PMID:19272373; 1 more
- Angpt2 (angiopoietin 2): (TS27, immunohistochemistry) PMID:18836739; (TS24, immunohistochemistry) PMID:18836739
- Sgpl1 (sphingosine phosphate lyase 1): (TS20, immunohistochemistry) PMID:23041657
- Gata2 (GATA binding protein 2): (TS21, knock-in reporter) PMID:16461905; (TS19, knock-in reporter) PMID:16461905; 1 more
- Itgb1 (integrin beta 1 (fibronectin receptor beta)): (TS22, immunohistochemistry) PMID:9013328
- Pdgfa (platelet derived growth factor, alpha): (TS22, immunohistochemistry) PMID:7649812
- Lpar4 (lysophosphatidic acid receptor 4): (TS17, RNA in situ) PMID:20713964; (TS26, RNA in situ) PMID:20713964; 1 more
- Lyve1 (lymphatic vessel endothelial hyaluronan receptor 1): (TS22, immunohistochemistry) PMID:25190801
- Lamc1 (laminin, gamma 1): (TS22, RNA in situ) PMID:7882992
- Epas1 (endothelial PAS domain protein 1): (TS22, knock-in reporter) PMID:18635823; (TS26, RNA in situ) PMID:18635823; 2 more
- Dab2ip (disabled 2 interacting protein): (TS28, immunohistochemistry) PMID:19033661; (TS21, immunohistochemistry) PMID:19033661
- Matr3 (matrin 3): (TS27, immunohistochemistry) PMID:25574029
- Nell1 (NEL-like 1): (TS28, immunohistochemistry) PMID:23264108; (TS26, immunohistochemistry) PMID:23264108
- Ctsh (cathepsin H): (TS28, immunohistochemistry) PMID:17500053; (TS18, RNA in situ) PMID:17500053
- Optn (optineurin): (TS28, immunohistochemistry) PMID:15607428
- Cdh5 (cadherin 5): (TS20, immunohistochemistry) PMID:20030844; (TS27, immunohistochemistry) PMID:28779009; 3 more
- Elf4 (E74 like ETS transcription factor 4): (TS22, immunohistochemistry) PMID:21350194
- Gabbr1 (gamma-aminobutyric acid type B receptor subunit 1): (TS28, knock-in reporter)
- Vtn (vitronectin): (TS26, RNA in situ) PMID:7544171
- Hlx (H2.0-like homeobox): (TS17, RNA in situ) PMID:24764455
- Ppfia1 (protein tyrosine phosphatase, receptor type, f polypeptide (PTPRF), interacting protein (liprin), alpha 1): (TS28, immunohistochemistry) PMID:21618221
- Fstl1 (follistatin-like 1): (TS20, RNA in situ) PMID:17129766; (TS25, RNA in situ) PMID:17129766
- Pdgfrb (platelet derived growth factor receptor, beta polypeptide): (TS20, immunohistochemistry) PMID:7588258
- Anxa4 (annexin A4): (TS21, immunohistochemistry) PMID:8719346
- F8 (coagulation factor VIII): (TS20, immunohistochemistry) PMID:8937744; (TS19, immunohistochemistry) PMID:8937744
- Epc1 (enhancer of polycomb homolog 1): (TS25, immunohistochemistry) PMID:17192267
- Nnat (neuronatin): (TS20, immunohistochemistry) PMID:28038958
- Anxa2 (annexin A2): (TS21, immunohistochemistry) PMID:8719346; (TS23, immunohistochemistry) PMID:8719346
- Grb10 (growth factor receptor bound protein 10): (TS22, knock-in reporter) PMID:19833122
- Emcn (endomucin): (TS17, immunohistochemistry) PMID:29877568; (TS19, immunohistochemistry) PMID:25767277; 2 more
- Pde2a (phosphodiesterase 2A, cGMP-stimulated): (TS28, immunohistochemistry) PMID:19506089
- Shroom2 (shroom family member 2): (TS28, immunohistochemistry) PMID:17666436
- Jarid2 (jumonji and AT-rich interaction domain containing 2): (TS21, knock-in reporter) PMID:9376320
- Ep300 (E1A binding protein p300): (TS20, immunohistochemistry) PMID:10610021
- Abcb1a (ATP-binding cassette, sub-family B member 1A): (TS28, immunohistochemistry) PMID:11803178; (TS24, immunohistochemistry) PMID:11803178; 1 more
- Pkd1 (polycystin 1, transient receptor potential channel interacting): (TS22, immunohistochemistry) PMID:10677526
- Gja5 (gap junction protein, alpha 5): (TS24, RNA in situ) PMID:7771689; (TS24, immunohistochemistry) PMID:15466892; 1 more
- Jag1 (jagged 1): (TS20, immunohistochemistry) PMID:16410827
- Itga1 (integrin alpha 1): (TS28, immunohistochemistry) PMID:8626034
- Pdgfra (platelet derived growth factor receptor, alpha polypeptide): (TS20, immunohistochemistry) PMID:7588258
- Gja4 (gap junction protein, alpha 4): (TS22, immunohistochemistry) PMID:9285645; (TS27, immunohistochemistry) PMID:15466892
- Kdr (kinase insert domain protein receptor): (TS23, RNA in situ) PMID:10557082; (TS22, immunohistochemistry) PMID:18323533; 11 more
- Anxa6 (annexin A6): (TS21, immunohistochemistry) PMID:8719346
- Vwf (Von Willebrand factor): (TS20, RNA in situ) PMID:10926765; (TS20, RNA in situ) PMID:31351040; 3 more
- Ptprb (protein tyrosine phosphatase receptor type B): (TS23, RNA in situ) PMID:10557082; (TS20, RNA in situ) PMID:10557082; 1 more
- Egfl7 (EGF-like domain 7): (TS22, RNA in situ) PMID:34321999; (TS17, RNA in situ) PMID:18694565; 1 more
- S1pr1 (sphingosine-1-phosphate receptor 1): (TS17, immunohistochemistry) PMID:21668976; (TS22, RNA in situ) PMID:9931453
- Gpx1 (glutathione peroxidase 1): (TS27, immunohistochemistry) PMID:22326323; (TS28, immunohistochemistry) PMID:22326323
- Nr2f2 (nuclear receptor subfamily 2, group F, member 2): (TS22, immunohistochemistry) PMID:29877568; (TS20, immunohistochemistry) PMID:29877568; 2 more
- Mmaa (methylmalonic aciduria (cobalamin deficiency) type A): (TS19, RNA in situ) PMID:23022071; (TS20, RNA in situ) PMID:23022071
- Aqp1 (aquaporin 1): (TS28, immunohistochemistry) PMID:18618131
- Anxa1 (annexin A1): (TS21, immunohistochemistry) PMID:8719346; (TS23, immunohistochemistry) PMID:8719346
- Acvrl1 (activin A receptor, type II-like 1): (TS19, immunohistochemistry) PMID:29253505
- Fn1 (fibronectin 1): (TS24, immunohistochemistry) PMID:7526952; (TS23, immunohistochemistry) PMID:7526952; 1 more

Further genes annotated to more specific terms (24):
- Runx1 (runt related transcription factor 1)
- Tal1 (T cell acute lymphocytic leukemia 1)
- Nrp2 (neuropilin 2)
- Plcg1 (phospholipase C, gamma 1)
- Mmp17 (matrix metallopeptidase 17)
- Pbx1 (pre B cell leukemia homeobox 1)
- Sox17 (SRY (sex determining region Y)-box 17)
- Atoh8 (atonal bHLH transcription factor 8)
- Ccn5 (cellular communication network factor 5)
- Dll4 (delta like canonical Notch ligand 4)
- Mecom (MDS1 and EVI1 complex locus)
- Abhd2 (abhydrolase domain containing 2)
- Hey1 (hairy/enhancer-of-split related with YRPW motif 1)
- Fras1 (Fraser extracellular matrix complex subunit 1)
- Ace2 (angiotensin converting enzyme 2)
- Efnb2 (ephrin B2)
- Lpl (lipoprotein lipase)
- Notch4 (notch 4)
- Bmx (BMX non-receptor tyrosine kinase)
- Tmsb4x (thymosin, beta 4, X chromosome)
- Spn (sialophorin)
- Osmr (oncostatin M receptor)
- Notch1 (notch 1)
- Tab2 (TGF-beta activated kinase 1/MAP3K7 binding protein 2)

Structure: blood vessel endothelium
Identifier: EMAPA:35176
Parent terms: is a cardiovascular system endothelium; part of blood vessel; part of tunica intima
Child terms with annotated genes: arterial system endothelium (37); venous system endothelium (9); capillary endothelium (6)
